# VISS syndrome

Organism: Rattus norvegicus
Source: Rat Genome Database disease ontology annotations
Evidence codes: ISO sequence orthology

This disease is a generalized connective tissue disorder characterized by early-onset thoracic aortic aneurysm and other connective tissue findings, such as aneurysm and tortuosity of other arteries, joint hypermobility, skin laxity, and hernias, as well as craniofacial dysmorphic features, structural cardiac defects, skeletal anomalies, and motor developmental delay.

Genes annotated directly (1):
- Ipo8 (importin 8): ISO from OMIM; ISO from ClinVar PMID:16199547

Identifier: DOID:9004471
Synonyms: IPO8-RELATED AORTOPATHY; IPO8-RELATED CONDITION; VASCULAR ANEURYSM, IMMUNE DYSREGULATION, SKELETAL ANOMALIES, AND SKIN AND JOINT LAXITY; VISS
Parent terms: is a connective tissue disease; is a Developmental Disease
